# hypoxanthine catabolic process

Organism: Sus scrofa
Source: Gene Ontology annotations
Aspect: biological process
Evidence codes: IEA electronic annotation

The chemical reactions and pathways resulting in the breakdown of hypoxanthine, 6-hydroxy purine, an intermediate in the degradation of adenylate. Its ribonucleoside is known as inosine and its ribonucleotide as inosinate.

Genes annotated directly (2):
- URAD (ureidoimidazoline (2-oxo-4-hydroxy-4-carboxy-5-) decarboxylase): involved in, IEA
- XDH (xanthine dehydrogenase): involved in, IEA

Identifier: GO:0009114
Synonyms: hypoxanthine breakdown; hypoxanthine catabolism; hypoxanthine degradation
Parent terms: is a purine nucleobase catabolic process; is a hypoxanthine metabolic process
